Organism: Homo sapiens
Source: ChEA3 tissue library, fibroblast
Content: genes co-expressed with the factor in samples of this tissue

Co-expressed genes (300):
RP11-307A17.2 GALR1 PRRG4 PCDHA4 ANKRD36BP2 IKZF3 RP11-153M7.3 ZNF506 EYS IYD TCAF2 FAM221A PDE6A TCF23 LY9 SCML4 C4BPB CCDC158 LRRC57 KIF6 CFAP69 MYLK3 ATP10B CPAMD8 LINC02898
WHAMM TERB1 DRAXIN ZNF556 CA6 MRPS17P1 UNC13C CTB-134H23.3 STRC SLC4A5 COL28A1 CATSPERB SLC14A2 C2orf81 AC010886.2 KCNB1 WDR17 CFAP107 DNAAF1 KLRD1 CCDC30 HTN1 RPS6KA5 ACOT11 SPATA6L
ZNF793 PTCHD1 DNAAF6 SHISAL2A PNPLA1 CEACAM22P CLEC7A REXO1L1P WHAMMP2 HPSE GADL1 RILPL2 HERC2P8 ABHD1 DCDC1 ACACB HERC2P5 ADGRG2 TNFRSF9 PSPN CCDC122 NXNL2 SLFN12L CFAP221 ZBTB8A
FAM227A CHRNA7 NTRK3 SERPINA10 RP11-536C10.3 MISO1 ZNF670-ZNF695 STMND1 SACK1F ACSM2A CA5A CYP2B7P GGT6 NLRP12 IGSF6 ZNF169 ANKLE1 SPN CRX L2HGDH RP5-1000K24.2 FAM47E SFTPB ZC3H11D TSLIG3C
PRR19 AKR1B15 XKR9 FRRS1L NIBAN3 ARHGAP15 PGM5P2 GLIPR1L2 CCDC125 LDHAL6CP NOS1 DGKB NCMAP AC156455.2 DHODH RTBDN MPV17L RP11-74M13.4 BORCS8 SLC51A PCDHGA8 RDH16 AMD1P4 TMEM134 ZNF383
AL354828.1 GMFG CTCFL CATSPERG ZNG1F WDR93 ATP1A4 HAMP CD84 ZNF471 TMPRSS2 NFAM1 RP11-515E23.1 ZNF674 KCNA7 GYG2P1 UNC80 MCF2L2 ZNF785 C8orf74 FCAR LINC02210 PTPN7 ZNF583 USHBP1
ATP6V0D2 TPH2 CFAP97D1 CR1 SLC44A3-AS1 GNRHR2 LRG1 TINCR KIR3DX1 CARF AGO3 ONECUT3 ASPA CIROZ EPB41L4A MEFV RP11-551L14.4 PRLHR AC008072.1 YWHAQP5 RASSF6 WHAMMP3 MORN3 HTRA4 MGAT4C
SLC26A8 PLEKHD1 CFAP92 SPATA21 FAM228B MDS2 TMC2 ZC3H12D OPRD1 FCRL2 MDM4 RP11-484L7.2 TMEM105 SIDT1 OR4A14P FAM153B INTU AL023806.1 NPFFR1 ABCA13 STK33 KRT42P ZNF665 TMEM192 CNKSR3
FTLP10 MANSC1 KLK11 MZB1 SYNE4 DRC7 PYGM PINLYP C4orf36 AGBL4 AP002962.1 TRIM73 TRPM8 ATP6V0A2 NOS2P3 TBC1D32 MED15P9 ZNF891 PAAF1 ARL11 VSIG1 TMPRSS11BNL CCDC144A SMIM11B IL40
RSPH10B RP1L1 LAIR1 RP11-583F2.1 GOLGA6L22 SLCO1A2 CRYBB2P1 HELB NR1I3 SIGLEC8 CCL28 TOR1AIP2 TTYH1 RDH13 AC110926.4 FSIP2 RSPH10B2 GABRG3 OPHN1 PSMG4 BCAS4 EFHC1 HINFP POTEC SDR42E1
DNAH7 MYO1F POU2AF1 IL2RA ADAMTSL3 WBP2NL RAP2B SRGAP3 KLHL33 TRAPPC3L RP11-231P20.2 FAM161A STAP2 ZNF345 TMEM182 PPP5D1P SLC60A2 SPACA6 METTL2B CTD-2554C21.2 RP11-809N15.3 GSDMA ZNF587 TRA2A CYP46A1
ZIM3 ZBTB25 CSNK1A1 UBE2Q2P2 WNT9B RP11-402K9.1 GFI1B VMAC RPS6KL1 INO80C ARL17B STARD8 FUT6 POC1B PDE4C PIGR TMEM212 RNF125 ZIK1P1 NKAP SEC14L6 LILRA6 MAB21L3 CYP4F3 TOGARAM2

Transcription factor: ZKSCAN3 (zinc finger with KRAB and SCAN domains 3)
